Compound: hCA/Wnt/β-catenin-IN-1
Species: Homo sapiens
Database: Probes & Drugs

Targets (4):
- CA1 (carbonic anhydrase 1): biochemical pActivity 6.57
- CA12 (carbonic anhydrase 12): biochemical pActivity 8.17
- CA2 (carbonic anhydrase 2): biochemical pActivity 7.47
- CA9 (carbonic anhydrase 9): biochemical pActivity 7.62
